Organism: Candida dubliniensis CD36
Source: Gene Ontology annotations
Aspect: biological process
Evidence codes: IEA electronic annotation

Genes annotated directly (1):
- CD36_32460 (uncharacterized protein): acts upstream of or within, IEA

GO term: peroxisome fission
The division of a mature peroxisome within a cell to form two or more separate peroxisome compartments.
Identifier: GO:0016559
Synonyms: peroxisome division; peroxisome proliferation
Parent terms: is a organelle fission; part of peroxisome organization
